# positive regulation of regulatory T cell differentiation

Organism: Sus scrofa
Source: Gene Ontology annotations
Aspect: biological process
Evidence codes: IEA electronic annotation

Any process that activates or increases the frequency, rate or extent of differentiation of regulatory T cells.

Genes annotated directly: involved in, IEA (8):
- AMBRA1 (autophagy and beclin 1 regulator 1)
- DUSP10 (dual specificity phosphatase 10)
- FOXO3 (forkhead box O3)
- FOXP3 (forkhead box P3)
- IL4I1 (interleukin 4 induced 1)
- KAT5 (lysine acetyltransferase 5)
- SOX12 (SRY-box transcription factor 12)
- TGFB1 (transforming growth factor beta 1)

Further genes annotated to more specific terms (1):
KLHL25

Identifier: GO:0045591
Synonyms: positive regulation of regulatory T lymphocyte differentiation; positive regulation of regulatory T-cell differentiation; positive regulation of regulatory T-lymphocyte differentiation; positive regulation of suppressor T cell differentiation; positive regulation of suppressor T-cell differentiation; up regulation of regulatory T cell differentiation
Parent terms: is a positive regulation of T cell differentiation; is a regulation of regulatory T cell differentiation
Regulates: positively regulates regulatory T cell differentiation
Child terms with annotated genes: positive regulation of CD4-positive, CD25-positive, alpha-beta regulatory T cell differentiation (1)
